Organism: Homo sapiens
Source: Harmonizome dataset DepMap CRISPR Gene Dependency
Set type: cell line
Association: gene-cell line associations by sensitivity of cell line to gene knockdown
Measurement: relative cell proliferation

Genes (270):
FOXE1, TNFSF10, IGSF8, BRINP2, FCRLA, SLAMF7, DDR2, SLAMF1, TLX2, RARG, CD46, AMER1, NECTIN4, KCNJ10, SMYD1, APOA2, NMNAT2, FIG4, FBP2, DUSP23, SPSB1, IL21R, WRAP73, AHR, ECM1,
PAPPA2, CHDH, TTC24, BSND, TUBA3E, CELF3, ARIH2, SELENBP1, DYNLT2B, CCDC77, PHF2, DGKG, LAT, CR1L, ANGPTL1, SOX2, INSL3, ATG12, NFKBIA, PRRX1, CD5L, MIIP, ANKRD33, PEAR1, SBK1,
METTL25B, POGK, RAB35, ACAN, EEPD1, FRRS1L, PFN2, RXFP4, DRC5, CYLD, FCRL3, WDR45, ATG16L1, BECN1, DPPA2, COX6A2, FAM120A, ZNF710, KLF17, ADAMTSL4, CIMIP2C, TAPT1, DIAPH3, PPP3R2, MMP14,
ZNF169, HAX1, CGAS, S100A9, SUCO, IFI30, SLC22A11, CCDC124, MMRN2, ZNF691, ZNF510, SUSD3, UBE2F, NES, TTBK1, PCM1, ACAP2, ARNT, TP63, CD248, KRTAP15-1, LRRFIP2, HECTD3, ZNF263, CRNN,
ARHGEF11, TMEM127, GPX7, LCE6A, GPR17, DMRTA2, OR5AP2, PLEKHM3, CRYGS, NPR1, SLAMF8, ACKR1, TFAP2D, OTX1, PKHD1, SLC33A1, APC, HSD17B3, RCSD1, COL15A1, PAQR6, LZTR1, CDCP2, SPATA46, ARF6,
KIRREL1, ARSI, ATG3, NLRC5, LAPTM4B, PTEN, KCNJ9, SMURF1, KRTAP6-1, SLC45A1, OR10J5, LY75, DDX43, SLC25A44, SLC22A16, TLR9, GNAT1, TMEM61, SLC6A8, ZNF689, NACC1, GPR52, SEC31A, FOSL2, CACNA1S,
NOTCH3, GSTA3, OR10T2, KCTD14, POTEH, TACR1, PROB1, SHE, TMEM79, CDC42SE1, KASH5, HDAC4, SEMA4A, ZCCHC13, SLC25A28, DIDO1, MTMR7, TMOD4, HSD3B7, AP3M2, VAC14, PRR9, SLC39A13, CCND3, OR4K13,
PRDM11, ATP1A2, GTSE1, CAPG, NR0B2, HSPA6, S100A2, SOD3, BPIFB3, SAMD4B, RIIAD1, KLHDC7A, TRIM46, DCST1, XCL1, NPC1L1, GJD4, ATG2A, TRPC3, LRRC4C, MYO1H, TGM4, IL17A, SHMT1, MYOZ3,
FLRT1, TEX22, NAP1L5, SELP, FLII, OR5AN1, STARD8, ENPP7, C1orf54, ATOH7, TRIM72, RTP2, MAFG, SLC51B, SALL2, OR6N1, CEBPE, ALDH3A1, USP21, SMPD3, NRXN2, MR1, KCNN1, CD48, MUTYH,
PTCRA, OR7C2, KLF7, GLMN, TMEM39B, ZNF648, ZFP69B, CTNNB1, BICRA, ERBB2, BIRC6, RAP2B, ZNF322, CLEC17A, KRT84, SLC35F3, SYT11, QPRT, ABHD8, BFSP2, PLAAT3, TSC2, ANKLE1, HAPLN2, VAMP5,
SCGB1D2, CA5A, NAXE, TACR3, DAGLA, NXPH1, BCL2L10, OTOG, OR10W1, RASL12, ZNF333, MYOM3, OR4C15, SLC28A3, CAMKV, NHLH1, TRABD2A, LURAP1, DRAM1, HNRNPA2B1

Gene list: SNU503
cell line derived from large_intestine (Cancer Cell Line Encyclopedia)
Link: https://depmap.org/portal/cell_line/ACH-000683
